Organism: Homo sapiens
Source: Enrichr library DisGeNET
Set type: genes associated with a disease
Resource: https://www.disgenet.org

Genes (11):
- CCNO (cyclin O)
- DRC1 (dynein regulatory complex subunit 1)
- DRC4 (dynein regulatory complex subunit 4)
- EFEMP2 (EGF-like fibulin extracellular matrix protein 2)
- FBLN5 (fibulin 5)
- ODAD1 (outer dynein arm docking complex subunit 1)
- PAX3 (paired box 3)
- RPGR (retinitis pigmentosa GTPase regulator)
- STAT3 (signal transducer and activator of transcription 3)
- TSC1 (TSC complex subunit 1)
- TSC2 (TSC complex subunit 2)

Gene list: Atelectasis
